Aortic Valve Sclerosis
Homo sapiens, Enrichr library GeDiPNet 2023

Set type: genes associated with a disease
Resource: http://gedipnet.bicnirrh.res.in/

Genes (47):
- GNPTG (N-acetylglucosamine-1-phosphate transferase subunit gamma)
- ROBO4 (roundabout guidance receptor 4)
- CLIC2 (CLIC family member 2)
- NPHP3 (nephrocystin 3)
- LTBP2 (latent transforming growth factor beta binding protein 2)
- FGFR1 (fibroblast growth factor receptor 1)
- EBP (EBP cholestenol delta-isomerase)
- CRELD1 (CRELD disulfide isomerase 1)
- SLC2A10 (solute carrier family 2 member 10)
- ADAMTS10 (ADAM metallopeptidase with thrombospondin type 1 motif 10)
- ADAMTSL2 (ADAMTS like 2)
- BCOR (BCL6 corepressor)
- ACTB (actin beta)
- FLI1 (Fli-1 proto-oncogene, ETS transcription factor)
- SNIP1 (Smad nuclear interacting protein 1)
- CTSA (cathepsin A)
- WT1 (WT1 transcription factor)
- FBN1 (fibrillin 1)
- LMNA (lamin A/C)
- HAAO (3-hydroxyanthranilate 3,4-dioxygenase)
- ESCO2 (establishment of sister chromatid cohesion N-acetyltransferase 2)
- GLB1 (galactosidase beta 1)
- AMER1 (APC membrane recruitment protein 1)
- NOTCH2 (notch receptor 2)
- CHST3 (carbohydrate sulfotransferase 3)
- NR2F2 (nuclear receptor subfamily 2 group F member 2)
- KRAS (KRas proto-oncogene, GTPase)
- NOTCH1 (notch receptor 1)
- EHMT1 (euchromatic histone lysine methyltransferase 1)
- NEK8 (NIMA related kinase 8)
- B4GALT7 (beta-1,4-galactosyltransferase 7)
- CBL (Cbl proto-oncogene)
- WASHC5 (WASH complex subunit 5)
- GATA4 (GATA binding protein 4)
- IFIH1 (interferon induced with helicase C domain 1)
- NKX2-5 (NK2 homeobox 5)
- CCDC22 (CCC complex scaffolding subunit CCDC22)
- IDUA (alpha-L-iduronidase)
- SMAD6 (SMAD family member 6)
- ARHGAP31 (Rho GTPase activating protein 31)
- CYP24A1 (cytochrome P450 family 24 subfamily A member 1)
- TAB2 (TGF-beta activated kinase 1 (MAP3K7) binding protein 2)
- GATA5 (GATA binding protein 5)
- SMAD4 (SMAD family member 4)
- FOXF1 (forkhead box F1)
- VWF (von Willebrand factor)
- GATA6 (GATA binding protein 6)
